MC4R (Homo sapiens): relations recorded in curated interaction databases

MC4R interacts with AGRP (BioGRID/HPRD) [PMID 10318826, 12815165]; AIG1 (IntAct/BioGRID) [PMID 28298427]; ASIP (HPRD) [PMID 9058374]; ATP6V0E2 (IntAct/BioGRID) [PMID 28298427]; ATRNL1 (BioGRID/HPRD) [PMID 14531729]; CD81 (IntAct/BioGRID) [PMID 28298427]; GRK2 (HPRD) [PMID 12639913]; IL1RAP (IntAct/BioGRID) [PMID 21988832]; MAL (IntAct/BioGRID) [PMID 28298427]; MC1R (HPRD) [PMID 12165561]; MGRN1 (BioGRID) [PMID 19737927]; MRAP (IntAct/DIP) [PMID 19329486]; MRAP2 (IntAct/DIP) [PMID 19329486]; NPC1 (IntAct/BioGRID) [PMID 28298427]; NPM1 (BioGRID) [PMID 21822216]; NPY (HPRD) [PMID 12015205]; PDIA6 (IntAct/BioGRID) [PMID 28298427]; PLLP (IntAct/BioGRID) [PMID 28298427]; POMC (BioGRID/HPRD) [PMID 9058374, 11101306, 12165561]; PRKACA (HPRD) [PMID 12639913]; RARA (BioGRID) [PMID 21822216]; TMEM19 (IntAct/BioGRID) [PMID 28298427]; TMEM94 (IntAct/BioGRID) [PMID 28298427]; TSPAN3 (IntAct/BioGRID) [PMID 28298427]; YIPF3 (IntAct/BioGRID) [PMID 28298427].